Organism: Homo sapiens
Source: ChEA3 tissue library, adipose
Content: genes co-expressed with the factor in samples of this tissue

Co-expressed genes (300):
SNRK, DENND6A, ITGA9, CREB1, PGR, SH3BP5, NUDT3, BP-2189O9.2, OGFRL1, SPAAR, HNRNPU, TAF1, ANKRD20A17P, PZP2P, BEND7, SEC16B, RP11-1023L17.1, SPOPL, FAM184A, TUBGCP3, IFNAR2, CXXC4, ROCK1, FOXN3, THSD7A,
LRRC37BP1, IDS, SSUH2, ANKRD6, SMAD1, GUCY2C, ZNF337, GJA5, CLSTN2, ZNF727, BMS1P3, LRRC77P, HCG27, RP11-295P9.13, ABO, C21orf91, CDC14A, EMP2, POLR1HASP, TAOK1, RP11-504P24.3, SEMA6A, SYNJ2BP, PLGLB1, PTPRB,
RP11-755J8.1, ZFP92, ZNF529, SSPN, IRAG2, TMEM62, RRN3P1, CAPN3, KLRA1P, TLR2, NKAPP1, XX-CR54.1, BTBD3, CAVIN2, ABCB4, RP11-255H23.2, ASRGL1, GOLGA8M, KIAA0040, NAB1, RP11-236F9.2, CASP8AP2, BMS1P1, RP11-141C7.2, DMAC2L,
NFATC3, ZC3H6, CTD-2649C14.1, SNCAIP, AGAP4, RGS5, RP4-777O23.3, SLC71A3P, PCGF3, OBI1, CALCB, AC007875.2, WEE2, ZNF839, TAB3, CALM1, RP11-381O7.3, ANO1, CTXND1, PCBP2, SHE, CTD-2104P17.1, LASP1NB, PGM5, ANKRD18DP,
NOS2, RP13-33H18.1, ZNF267, AGAP5, CC2D2B, MARK1, UBE2L5, SDHAP1, LDB2, XXBAC-BPG181B23.6, SHISA6, OR2C3, COCH, RP11-726G1.1, MYO5C, HNRNPCP7, ATP6AP1L, MYO1H, SMIM10L2A, C1QTNF9, RP11-506K19.1, CECR7, AF011889.5, ULK4P1, EPC1,
CTB-167G5.6, CFAP70, RP11-419C5.2, RP11-551L14.8, KIF27, TMC7, ZNF518A, GUCY1A2, BP-2171C21.2, CELF6, HLA-DQB2, PTEN, NBPF1, P2RY1, LRRC37B, SEPTIN7P2, ATOSA, SIGLEC6, KIZ, ABCB1, ZNF608, ITSN2, SIAH1, RP11-23J18.1, PRICKLE2,
ADAM20P1, GPR65, ANKRD18A, R3HDM2, ANKRD20A5P, CPSF1P1, RP11-184J23.2, SIGLEC14, PRSS51, CLUHP3, ZNF550, CYP4F60P, FAM91A1, CD99P1, MYOT, RNASE4, NUP210P3, RASGRF2, AC068279.3, SEPTIN14P19, PIGL, ASXL3, AC007283.4, RP3-449O17.1, SLC16A6P1,
RRN3P3, RAB28P5, RP11-574E24.3, MRPL35P2, SUGT1, ADGRF5, TRGV4, ANKRD20A1, SIGLEC17P, OR7E13P, SIGLEC11, OR2A1, RP11-6L6.2, RP4-631H13.6, SETMAR, AC129778.2, LRRC7, PPFIA1, FAM187B2P, RP11-128B16.5, SCN3A, GHRL, RBM5, SPDYE18, PDPR,
AC010547.9, MS4A15, LILRA4, CR848007.2, PRKCH, RNASE7, PEX1, RP11-248C1.3, EEF1DP7, CFAP44, FAM238A, AC009120.3, CIMIP6, ARK2N, USP3, INO80D, HSD3BP4, CTTNBP2NL, MPEG1, ALG1L2, TRGV3, EEF2K, RP11-369J21.13, OR2A9P, MOSMO,
BTG1P1, GFOD3P, RP11-119J18.1, SERTAD4BP, PPP1R2, CLCA4, ADAMTS17, ACSM4, RP11-403P17.5, MAL2, ZNF22, ZNF525, SUGT1P3, RP11-848G14.2, FBXO25, PLA2G4F, STIM2, CFAP47, TAS2R12P, PIK3R6, ANOS2P, RP11-574K11.31, IL2RA, GABARAPL1, BMS1P2,
LAP3, RPL23AP87, AC007272.3, FGD5, CR1, ERVK3-1, AC016582.2, RP11-353N4.5, VXN, ERMAP, PAIP2, ACSM5, KIF28P, RP11-23J9.7, RPL23AP34, PKD2L2, KCNJ13, RP11-568K15.1, HMGN2P47, TRIM31, AC093642.5, RP11-506B6.7, RP11-213G2.1, CYP4F25P, RP11-119D9.4,
TRGV2, BMS1P17, PTMAP4, RP11-96C23.11, VPS11, RP11-33B1.1, SP140, OR8T1P, RP11-266K4.1, YTHDF3, ENDOU, AGAP13P, RFPL2, SERPINA15P, AC005154.7, CDH9, RNASE2, NBPF5P, DSC2, DEFB109A, RP11-508N22.9, ZNF154, SIGLEC22P, RP11-113C12.4, TRGV1

Transcription factor: MEF2C (myocyte enhancer factor 2C)
